Glypican-3 (GPC3)
Therapeutic Target Database, clinical trial target

Gene: GPC3
Synonyms: Secreted glypican3; OCI5; MXR7; Intestinal protein OCI5; Intestinal protein OCI-5; GTR22; GTR2-2
Function: Negatively regulates the hedgehog signaling pathway when attached via the GPI-anchor to the cell surface by competing with the hedgehog receptor PTC1 for binding to hedgehog proteins. Binding to the hedgehog protein SHH triggers internalization of the complex by endocytosis and its subsequent lysosomal degradation. Positively regulates the canonical Wnt signaling pathway by binding to the Wnt receptor Frizzled and stimulating the binding of the Frizzled receptor to Wnt ligands. Positively regulates the non-canonical Wnt signaling pathway. Binds to CD81 which decreases the availability of free CD81 for binding to the transcriptional repressor HHEX, resulting in nuclear translocation of HHEX and transcriptional repression. Inhibits the dipeptidyl peptidase activity of DPP4. Plays a role in limb patterning and skeletal development by controlling the cellular response to BMP4. Modulates the effects of growth factors BMP2, BMP7 and FGF7 on renal branching morphogenesis. Required for coronary vascular development. Plays a role in regulating cell movements during gastrulation. Cell surface proteoglycan that bears heparan sulfate.

Drugs by highest clinical status
Phase 2: RG7686; GPC-3298306; Codrituzumab (inhibitor); GC33; SAR444200
Phase 1/2: GPC3-CART cells (car-t-cell-therapy); TAI-GPC3-CART cells (car-t-cell-therapy); CAR-T cells targeting GPC3 (car-t-cell-therapy); Retroviral vector-transduced autologous T cells to express anti-GPC3 CARs (car-t-cell-therapy); CAR-T cells targeting Glypican-3 (GPC3) (car-t-cell-therapy)
Phase 1: GPC3 targeting CAR-T cells (car-t-cell-therapy); GAP T cells (car-t-cell-therapy); CAR-GPC3 T Cells (car-t-cell-therapy); ERY974 (inhibitor); Anti-GPC3 CAR T (car-t-cell-therapy); GLYCAR T cells (car-t-cell-therapy); TAK-102
Clinical trial: CAR-GPC3 T cell (car-t-cell-therapy); CAR-GPC3 T cells (car-t-cell-therapy)
